# establishment or maintenance of cell polarity

Organism: Homo sapiens
Source: Harmonizome dataset GO Biological Process Annotations
Set type: biological process
Association: gene-biological process associations from curated gene annotations
Measurement: association by literature curation

Any cellular process that results in the specification, formation or maintenance of anisotropic intracellular organization or cell growth patterns. (Gene Ontology, GO_0007163)

Genes (107):
- ACTR2 (actin related protein 2)
- ACTR3 (actin related protein 3)
- AMOT (angiomotin)
- AMOTL1 (angiomotin like 1)
- ANK1 (ankyrin 1)
- AQP1 (aquaporin 1 (Colton blood group))
- ARF6 (ARF GTPase 6)
- ARHGEF11 (Rho guanine nucleotide exchange factor 11)
- ATN1 (atrophin 1)
- BRSK1 (BR serine/threonine kinase 1)
- BRSK2 (BR serine/threonine kinase 2)
- CAP1 (cyclase associated actin cytoskeleton regulatory protein 1)
- CAP2 (cyclase associated actin cytoskeleton regulatory protein 2)
- CARMIL2 (capping protein regulator and myosin 1 linker 2)
- CCL19 (C-C motif chemokine ligand 19)
- CCL21 (C-C motif chemokine ligand 21)
- CCR7 (C-C motif chemokine receptor 7)
- CD3G (CD3 gamma subunit of T-cell receptor complex)
- CDC42 (cell division cycle 42)
- CDC42BPB (CDC42 binding protein kinase beta)
- CDX2 (caudal type homeobox 2)
- CEP290 (centrosomal protein 290)
- CFL1 (cofilin 1)
- CKAP5 (cytoskeleton associated protein 5)
- CLASP1 (cytoplasmic linker associated protein 1)
- CLASP2 (cytoplasmic linker associated protein 2)
- CLIC4 (CLIC family member 4)
- CRB1 (crumbs cell polarity complex component 1)
- CRB2 (crumbs cell polarity complex component 2)
- CTNNA1 (catenin alpha 1)
- CYTH1 (cytohesin 1)
- CYTH3 (cytohesin 3)
- DLG1 (discs large MAGUK scaffold protein 1)
- DLG2 (discs large MAGUK scaffold protein 2)
- DLG3 (discs large MAGUK scaffold protein 3)
- DLG4 (discs large MAGUK scaffold protein 4)
- DLG5 (discs large MAGUK scaffold protein 5)
- DOCK2 (dedicator of cytokinesis 2)
- DOCK7 (dedicator of cytokinesis 7)
- DST (dystonin)
- EPHB1 (EPH receptor B1)
- ERBIN (erbb2 interacting protein)
- EYA1 (EYA transcriptional coactivator and phosphatase 1)
- EZR (ezrin)
- FAT1 (FAT atypical cadherin 1)
- FBF1 (Fas binding factor 1)
- FERMT1 (FERM domain containing kindlin 1)
- FGF13 (fibroblast growth factor 13)
- FOXF1 (forkhead box F1)
- FOXJ1 (forkhead box J1)
- FRMD4A (FERM domain containing 4A)
- FRMD4B (FERM domain containing 4B)
- GBF1 (golgi brefeldin A resistant guanine nucleotide exchange factor 1)
- GSK3B (glycogen synthase kinase 3 beta)
- IGF1R (insulin like growth factor 1 receptor)
- ILK (integrin linked kinase)
- JAM3 (junctional adhesion molecule 3)
- KIF26B (kinesin family member 26B)
- KIF2C (kinesin family member 2C)
- LAMA1 (laminin subunit alpha 1)
- LIMS1 (LIM zinc finger domain containing 1)
- LIN7A (lin-7 cell polarity scaffold A)
- LIN7B (lin-7 cell polarity scaffold B)
- LIN7C (lin-7 cell polarity scaffold C)
- LLGL1 (LLGL scribble cell polarity complex component 1)
- LMNA (lamin A/C)
- MACF1 (microtubule actin crosslinking factor 1)
- MAP1B (microtubule associated protein 1B)
- MAP7 (microtubule associated protein 7)
- MARK2 (microtubule affinity regulating kinase 2)
- MPP7 (MAGUK p55 scaffold protein 7)
- MTCL1 (microtubule crosslinking factor 1)
- MYH9 (myosin heavy chain 9)
- MYO9B (myosin IXB)
- NCKAP1 (NCK associated protein 1)
- NCKAP1L (NCK associated protein 1 like)
- OOEP (oocyte expressed protein)
- PARD3 (par-3 family cell polarity regulator)
- PARD6B (par-6 family cell polarity regulator beta)
- PARVA (parvin alpha)
- PARVB (parvin beta)
- PDZD11 (PDZ domain containing 11)
- PRICKLE2 (prickle planar cell polarity protein 2)
- PRKCI (protein kinase C iota)
- PRKCZ (protein kinase C zeta)
- PTK2 (protein tyrosine kinase 2)
- PTK7 (protein tyrosine kinase 7 (inactive))
- RAB10 (RAB10, member RAS oncogene family)
- RAB11FIP2 (RAB11 family interacting protein 2)
- RAP2A (RAP2A, member of RAS oncogene family)
- RPGRIP1L (RPGRIP1 like)
- SCRIB (scribble planar cell polarity protein)
- SDCCAG8 (SHH signaling and ciliogenesis regulator SDCCAG8)
- SFRP5 (secreted frizzled related protein 5)
- SHH (sonic hedgehog signaling molecule)
- SLC9A1 (solute carrier family 9 member A1)
- SNX27 (sorting nexin 27)
- STK11 (serine/threonine kinase 11)
- STK25 (serine/threonine kinase 25)
- SYNE2 (spectrin repeat containing nuclear envelope protein 2)
- SYNE4 (spectrin repeat containing nuclear envelope family member 4)
- TCF15 (transcription factor 15)
- VANGL2 (VANGL planar cell polarity protein 2)
- WEE1 (WEE1 G2 checkpoint kinase)
- WNT7A (Wnt family member 7A)
- WNT7B (Wnt family member 7B)
- WWC1 (WW and C2 domain containing 1)

Link: http://amigo.geneontology.org/amigo/term/GO:0007163
